PFOCR Pathway Figure Associations 2023
Organism: Homo sapiens
Source: Harmonizome

PMC2528845__F2: FRS2, GAB1, GRB2, SHE
  Intracellular signaling activated through FGFRs (Pathway Figure Optical Character Recognition, )
PMC3132189__F4: GPI, PALM, PC, PGP
  Proposed lipid metabolic pathways in Giardia (Pathway Figure Optical Character Recognition, )
PMC2975200__F9: CYLD, HDAC6, MYD88, SQSTM1, TRAF6
  MyD88-induced protein accumulation pathways through SQSTM1 and HDAC6 (Pathway Figure Optical Character Recognition, )
PMC2917029__F8: CAV1, EGF, EGFR, PTEN
  Molecular pathway initiated by P4 signaling in BPBC cells (Pathway Figure Optical Character Recognition, )
PMC1963413__F1: ATF2, IL19, NAPA, TLR3
  Oval of iNOS-inducing signaling pathways (Pathway Figure Optical Character Recognition, )
PMC2597859__F1: BAD, BAX, BID, FADD, MCL1, TRADD
  Role of Programmed Cell Death in the Immunopathogenesis of Sepsis (Pathway Figure Optical Character Recognition, )
PMC22753__F6: MTOR, PDK1, PDK2
  A signal transduction pathway leading to the phosphorylation and activation of mTOR in response to insulin (Pathway Figure Optical Character Recognition, )
PMC1088370__F1: APC, CDC20, CDH1, MB
  Topologies of the three networks (Pathway Figure Optical Character Recognition, )
PMC3215775__F1: EGF, EGFR, GRB2
  Molecular mechanisms through the Epidermal Growth Factor Receptor pathway (Pathway Figure Optical Character Recognition, )
PMC1993861__F7: BAX, BID, FADD, FAS
  Model summarizing the hypothesis on narciclasine-mediated apoptosis (Pathway Figure Optical Character Recognition, )
PMC2677203__F7: BMPR2, NFATC1, RUNX2, SMAD2, SMAD5
  Signaling via the TgfB type I receptor Alk5 in heart development (Pathway Figure Optical Character Recognition, )
PMC2715958__F2: AKT1, AKT2, GSK3B, RAC1, SRC
  One possible pathway which regulates cell migration in response to strain on fibronectin (Pathway Figure Optical Character Recognition, )
PMC2735462__F3: CYLD, IRF3, MAVS, TANK, TRADD
  Ubiquitin in NFKB Signaling (Pathway Figure Optical Character Recognition, )
PMC3185539__F1: IRF3, IRF7, STAT1, STAT2, TBK1, TLR3
  Summary of NSP1 inhibition of the innate immune response pathway (Pathway Figure Optical Character Recognition, )
PMC3035565__F11: PAK1, RAC1, WNK1, WNK2, WNK4
  WNKs: atypical protein kinases with pleiotropic actions (Pathway Figure Optical Character Recognition, )
PMC1855986__F9: ATM, ATR, CYCS, WEE1
  ATM-Mediated Transcriptional and Developmental Responses to Gamma-rays in Arabidopsis . (Pathway Figure Optical Character Recognition, )
PMC2453768__F8: BMP7, FGF2, MMP13
  The regulation of catabolic and anti-anabolic actions of FGF2 in intervertebral disc cells (Pathway Figure Optical Character Recognition, )
PMC2727866__F1: EGFR, HBEGF, IGF1R, LPA
  EGFR-dependent MAPK activation (Pathway Figure Optical Character Recognition, )
PMC3109860__F4: ATM, ATR, BAX, PARP1, SRC
  CHK1 Inhibitors in Combination Chemotherapy (Pathway Figure Optical Character Recognition, )
PMC2747759__F1: BAX, BID, FADD
  Monoclonal antibodies in the treatment of pancreatic cancer (Pathway Figure Optical Character Recognition, )
PMC1440856__F1: ALOX15, ALOX15B, C2, GLA
  Omega-6 and -3 fatty acids & Prostate Cancer (Pathway Figure Optical Character Recognition, )
PMC3057147__F1: GATM, MTPN, PAPPA
  Top associated network functions for miR-141 and miR-200c (Pathway Figure Optical Character Recognition, )
PMC2386416__F1: AR, EGF, IGF1, TGFA
  Illustrations of the 5 Alpha-reductase action and the pathway of androgen action on target gene expression (Pathway Figure Optical Character Recognition, )
PMC2716072__F4: EIF4E, ELF3, MTOR, RICTOR
  mTOR signaling pathway (Pathway Figure Optical Character Recognition, )
PMC2518081__F3: AVP, BRAF, CFTR, PC
  The pathways involved in polycystic kidney disease (Pathway Figure Optical Character Recognition, )
PMC3016978__F6: FBP1, MEI4, REC8, TRO
  Model for a meiotic gene regulatory cascade initiated by inactivation of a pathway that promotes turnover of meiotic transcripts produced in vegetatively growing cells (Pathway Figure Optical Character Recognition, )
PMC2394714__F10: EGFR, SMAD2, SMAD3, SMAD4, SRC, TGFB1
  TGFB1-induced PAI-1 expression in VSMC (Pathway Figure Optical Character Recognition, )
PMC2821977__F1: CYP11A1, STAR, TSPO
  All steroids derive from cholesterol, which can be synthesized within the brain for de novo neurosteroidogenesis () (Pathway Figure Optical Character Recognition, )
PMC1952649__F2: AKT1, IGF1, IGF2
  Two tales concerning skeletal muscle. (Pathway Figure Optical Character Recognition, )
PMC2577435__F9: IRF7, MYD88, TLR7, TLR9, TRAF2, TRAF6
  Signaling from LMP1 and TLR to IRF7 activation (Pathway Figure Optical Character Recognition, )
